Organism: Mus musculus
Source: Gene Ontology annotations
Aspect: biological process
Evidence codes: IBA biological aspect of ancestor; IDA direct assay; IEA electronic annotation; IGI genetic interaction; IMP mutant phenotype; ISO sequence orthology; ISS sequence or structural similarity

Genes annotated directly (15):
- Cept1 (choline/ethanolaminephosphotransferase 1): acts upstream of or within, IDA PMID:20018880 | involved in, IEA; ISO
- Chka (choline kinase alpha): acts upstream of or within, IDA PMID:16371353; ISO | involved in, ISS; IEA; ISO
- Chkb (choline kinase beta): acts upstream of or within, IMP PMID:16371353
- Chpt1 (choline phosphotransferase 1): acts upstream of or within, IDA PMID:20018880; ISO | involved in, ISS; IEA; ISO
- Dhrs7b (dehydrogenase/reductase 7B): acts upstream of or within, IMP (occurs in nucleus) PMID:28930673
- Fabp5 (fatty acid binding protein 5, epidermal): acts upstream of or within, IGI with Fabp3 PMID:15164767
- Fgf7 (fibroblast growth factor 7): involved in, ISO
- Kat5 (K(lysine) acetyltransferase 5): acts upstream of or within, ISO
- Lpcat1 (lysophosphatidylcholine acyltransferase 1): involved in, ISO; IEA
- Lpcat3 (lysophosphatidylcholine acyltransferase 3): involved in, IBA
- Pcyt1a (phosphate cytidylyltransferase 1, choline, alpha isoform): acts upstream of or within, IDA PMID:11829742; IMP PMID:15798219 | involved in, IDA PMID:12842190; IEA; ISO
- Pcyt1b (phosphate cytidylyltransferase 1, choline, beta isoform): involved in, IDA PMID:12842190; IEA; ISO
- Pemt (phosphatidylethanolamine N-methyltransferase): acts upstream of or within, ISS PMID:8978486 | involved in, IEA; IBA; ISO
- Prkaa1 (protein kinase, AMP-activated, alpha 1 catalytic subunit): acts upstream of or within, ISO
- Prkaa2 (protein kinase, AMP-activated, alpha 2 catalytic subunit): acts upstream of or within, ISO

Genes annotated directly: involved in, IEA; ISO (4):
Gpat4 Apoa2 Lcat Apoa1

GO term: phosphatidylcholine biosynthetic process
The chemical reactions and pathways resulting in the formation of phosphatidylcholines, any of a class of glycerophospholipids in which the phosphatidyl group is esterified to the hydroxyl group of choline.
Identifier: GO:0006656
Synonyms: phosphatidylcholine anabolism; phosphatidylcholine biosynthesis; phosphatidylcholine formation; phosphatidylcholine synthesis
Parent terms: is a phosphatidylcholine metabolic process; is a glycerophospholipid biosynthetic process
Child terms with annotated genes: CDP-choline pathway (4)
